GeneRIF Biological Term Annotations
Organism: Homo sapiens
Source: Harmonizome
Statements describing functions of genes distilled from biomedical publications

## extant
Genes: ACKR1, RHD, STMN1

## daec
Genes: CD55, CXCL8

## cmc
Genes: BRAF, CCL2, CXCL10

## hhpathways
Genes: AR, MID1

## pseudopod
A temporary cytoplasmic extrusion by means of which an ameba or other ameboid organism or cell moves about or engulfs food. (BRENDA Tissue and Enzyme Source Ontology, BTO_0002610)
Genes: CCL2, DAPK2, ITGB1, ITGB2

## brc
Genes: BRCA2, DUSP12, HMG20B, RAD51, RECQL5, TYROBP

## mob2
MOB kinase activator 2.  (NCBI Entrez Gene Database, 81532)
Genes: MOB2, STK38

## hypertenion
Genes: AGTR1, BMPR2, REN

## forceexposed
Genes: COL1A1, JUN, MAPK1, MAPK3, MAPK8

## discerning
Genes: CRYAB, CTNNB1, DSP, HIPK2, NPPB

## p14arfmediated
Genes: CDKN2A, TP53

## ck2a
Genes: CSNK2A1, EGFR, HDAC2

## ethnogeographically
Genes: CYP2C9, VKORC1

## sh2bbeta
Genes: GDNF, RET, SHB

## bonecartilage
Genes: CRTAC1, PCOLCE, PRL, PRLR, TGFBR3

## cd1dmediated
Genes: CD1D, LILRB2, ROCK1, ROCK2

## dd86
Genes: CD86, ICAM1

## singletons
Genes: ADAM12, LGALS13

## fip2
Genes: OPTN, PKD2, RAB11FIP2, RAB25, TNF

## modin
Genes: AKT1, CTNNB1, TWIST1

## traumatized
Genes: ADCYAP1R1, COMP, EEF1A1, IL6, SHC1, TNF

## pathyways
Genes: PAK4, TNF, TNFRSF1A, TRADD

## ccr2dependent
Genes: CCR2, CCR6

## klhl21
kelch-like family member 21.  (NCBI Entrez Gene Database, 9903)
Genes: AURKB, CUL3, KLHL21

## tirc7
Genes: CTLA4, HLA-DRA, TCIRG1

## fermented
Genes: GSTM1, TNF

## apc2cell
Genes: ANAPC2, CCAR1

## genemutations
Genes: COL9A1, COL9A2, COL9A3, PSEN1

## bpiexpression
Genes: BPI, RUNX1, SP3, SPI1

## microenvironmentencoded
Genes: CXCL8, CXCR2

